Organism: Homo sapiens
Source: miEAA, GO Annotations indirect mature

microRNAs (1):
- hsa-miR-335-5p

microRNA set: neuronal-glial interaction involved in hindbrain glial-mediated radial cell migration (GO:0021944)
